# LAQUINIMOD

Organism: Homo sapiens
Source: Probes & Drugs

Targets (6):
- CXCL2 (C-X-C motif chemokine ligand 2): modulator
- NFKB1 (nuclear factor kappa B subunit 1): modulator
- NFKB2 (nuclear factor kappa B subunit 2): modulator
- REL (REL proto-oncogene, NF-kB subunit): modulator
- RELA (RELA proto-oncogene, NF-kB subunit): modulator
- RELB (RELB proto-oncogene, NF-kB subunit): modulator
